Organism: Homo sapiens
Source: DGIdb

Targets (11):
- CDK1 (cyclin dependent kinase 1): TTD
- CDK2 (cyclin dependent kinase 2): TTD
- CDK4 (cyclin dependent kinase 4): TTD
- IPO11 (importin 11): TdgClinicalTrial
- IPO13 (importin 13): TdgClinicalTrial
- IPO4 (importin 4): TdgClinicalTrial
- IPO7 (importin 7): TdgClinicalTrial
- IPO8 (importin 8): TdgClinicalTrial
- IPO9 (importin 9): TdgClinicalTrial
- TUBB (tubulin beta class I): TdgClinicalTrial
- TUBB1 (tubulin beta 1 class VI): TdgClinicalTrial

Compound: MKC-1
